# lung adenocarcinoma

Organism: Caenorhabditis elegans
Source: Alliance of Genome Resources disease annotations
Evidence codes: IEA electronic annotation

A lung non-small cell carcinoma that derives from epithelial cells of glandular origin.

Associated genes (137):
- fubl-1 (K Homology domain-containing protein): marker via orthology, IEA based on FUBP1 (Hsa)
- xpc-1 (XPC (Xeroderma Pigmentosum group C) DNA repair gene homolog): marker via orthology, IEA based on XPC (Hsa)
- fubl-2 (K Homology domain-containing protein): marker via orthology, IEA based on FUBP1 (Hsa)
- rsp-4 (putative splicing factor, arginine/serine-rich 4): marker via orthology, IEA based on SRSF2 (Hsa)
- fubl-3 (K Homology domain-containing protein): marker via orthology, IEA based on FUBP1 (Hsa)
- aat-1 (Large neutral amino acids transporter small subunit 1): marker via orthology, IEA based on SLC7A5 (Hsa)
- alr-1 (Homeobox ARX homolog alr-1): implicated via orthology, IEA based on ALX4 (Hsa)
- F59A3.8 (Tyrosine-protein kinase): implicated via orthology, IEA based on FES (Hsa)
- psr-1 (Bifunctional arginine demethylase and lysyl-hydroxylase psr-1;JmjC domain-containing protein): marker via orthology, IEA based on JMJD6 (Hsa)
- ceh-2 (Homeobox protein ceh-2): marker via orthology, IEA based on EMX2 (Hsa)
- let-23 (Receptor tyrosine-protein kinase let-23;receptor protein-tyrosine kinase): implicated via orthology, IEA based on EGFR (Hsa), ERBB2 (Hsa), ERBB3 (Hsa), ERBB4 (Hsa)
- T21G5.1 (Tyrosine-protein kinase): implicated via orthology, IEA based on FES (Hsa)
- F57B9.8 (Tyrosine-protein kinase): implicated via orthology, IEA based on FES (Hsa)
- cri-2 (Putative metalloproteinase inhibitor tag-225): marker via orthology, IEA based on TIMP3 (Hsa)
- mes-2 (Histone-lysine N-methyltransferase mes-2): marker via orthology, IEA based on EZH2 (Hsa)
- ztf-16 (Zinc finger protein ztf-16): marker via orthology, IEA based on IKZF1 (Hsa)
- xnp-1 (Transcriptional regulator ATRX homolog): marker via orthology, IEA based on ATRX (Hsa)
- C29A12.6 (VWFA domain-containing protein): implicated via orthology, IEA based on COL6A5 (Hsa)
- apc-2 (Anaphase-promoting complex subunit 2): marker via orthology, IEA based on ANAPC2 (Hsa)
- him-10 (Kinetochore protein Nuf2 homolog): marker via orthology, IEA based on NUF2 (Hsa)
- kin-24 (Tyrosine-protein kinase): implicated via orthology, IEA based on FES (Hsa)
- crt-1 (Calreticulin): implicated via orthology, IEA based on CALR (Hsa)
- dep-1 (Receptor-type tyrosine-protein phosphatase dep-1): marker via orthology, IEA based on PTPRB (Hsa) | implicated via orthology, IEA based on PTPRJ (Hsa)
- gpx-5 (Glutathione peroxidase): marker via orthology, IEA based on GPX3 (Hsa)
- F10E7.11 (ELM2 domain-containing protein): implicated via orthology, IEA based on MIER3 (Hsa)
- F23C8.7 (Tyrosine-protein kinase): implicated via orthology, IEA based on FES (Hsa)
- ZK622.1 (Tyrosine-protein kinase): implicated via orthology, IEA based on FES (Hsa)
- eef-2 (Elongation factor 2): marker via orthology, IEA based on EEF2 (Hsa)
- rnt-1 (Runt-related transcription factor rnt-1): marker via orthology, IEA based on RUNX1 (Hsa)
- spop-1 (Speckle-type POZ protein homolog): implicated via orthology, IEA based on SPOP (Hsa) | marker via orthology, IEA based on SPOP (Hsa)
- ssu-1 (Sulfotransferase ssu-1): implicated via orthology, IEA based on SULT1A1 (Hsa)
- cnp-2 (Calcineurin-interacting protein 2): marker via orthology, IEA based on MUC1 (Hsa)
- frk-1 (Fer-related kinase 1): implicated via orthology, IEA based on FES (Hsa)
- Y43C5B.2 (Tyrosine-protein kinase): implicated via orthology, IEA based on FES (Hsa)
- hpl-1 (Chromobox protein homolog hpl-1): marker via orthology, IEA based on CBX5 (Hsa)
- sem-2 (Transcription factor sem-2): marker via orthology, IEA based on SOX4 (Hsa)
- fut-8 (Alpha-(1,6)-fucosyltransferase): marker via orthology, IEA based on FUT8 (Hsa)
- C18H7.4 (Tyrosine-protein kinase): implicated via orthology, IEA based on FES (Hsa)
- let-756 (Protein let-756): marker via orthology, IEA based on FGF9 (Hsa)
- F53F1.2 (NADP-dependent oxidoreductase domain-containing protein): marker via orthology, IEA based on AKR1A1 (Hsa)
- aat-3 (Large neutral amino acids transporter small subunit 1): marker via orthology, IEA based on SLC7A5 (Hsa)
- C25A8.5 (Tyrosine-protein kinase): implicated via orthology, IEA based on FES (Hsa)
- ptc-1 (Protein patched homolog 1;SSD domain-containing protein): implicated via orthology, IEA based on PTCH1 (Hsa)
- F19C6.3 (VWFC domain-containing protein): marker via orthology, IEA based on NELL2 (Hsa)
- C01G5.5 (NADP-dependent oxidoreductase domain-containing protein): marker via orthology, IEA based on AKR1A1 (Hsa)
- let-60 (Ras protein let-60): implicated via orthology, IEA based on KRAS (Hsa), Kras (Rno)
- glt-4 (Amino acid transporter;Putative sodium-dependent excitatory amino acid transporter glt-4): marker via orthology, IEA based on SLC1A5 (Hsa)
- enpl-1 (Endoplasmin homolog): marker via orthology, IEA based on HSP90B1 (Hsa)
- R05H5.4 (Tyrosine-protein kinase): implicated via orthology, IEA based on FES (Hsa)
- src-2 (Tyrosine protein-kinase src-2): marker via orthology, IEA based on SRC (Hsa)
- Y39G8B.1 (NADP-dependent oxidoreductase domain-containing protein): marker via orthology, IEA based on AKR1A1 (Hsa)
- let-418 (Protein let-418): implicated via orthology, IEA based on CHD4 (Hsa)
- cec-1 (Chromo domain-containing protein cec-1): marker via orthology, IEA based on CBX7 (Hsa)
- src-1 (Tyrosine protein-kinase src-1): marker via orthology, IEA based on SRC (Hsa)
- srp-8 (Serpin domain-containing protein): marker via orthology, IEA based on SERPINA3 (Hsa)
- efl-1 (E2F/DP family winged-helix DNA-binding domain-containing protein): marker via orthology, IEA based on E2F3 (Hsa)
- let-268 (Procollagen-lysine,2-oxoglutarate 5-dioxygenase): marker via orthology, IEA based on PLOD2 (Hsa)
- ampd-1 (AMP deaminase): marker via orthology, IEA based on AMPD1 (Hsa)
- msh-2 (DNA mismatch repair proteins mutS family domain-containing protein): implicated via orthology, IEA based on MSH2 (Hsa)
- eco-1 (N-acetyltransferase ESCO2): implicated via orthology, IEA based on ESCO2 (Hsa)
- adm-2 (Disintegrin and metalloproteinase domain-containing protein adm-2): implicated via orthology, IEA based on ADAM28 (Hsa) | marker via orthology, IEA based on ADAM28 (Hsa)
- mek-2 (Dual specificity mitogen-activated protein kinase kinase mek-2): marker via orthology, IEA based on MAP2K1 (Hsa)
- Y116A8C.24 (Tyrosine-protein kinase): implicated via orthology, IEA based on FES (Hsa)
- zfh-2 (Zinc Finger and Homeobox;Zinc finger homeobox protein 4;Zinc finger protein): implicated via orthology, IEA based on ZFHX3 (Hsa)
- M176.9 (Tyrosine-protein kinase): implicated via orthology, IEA based on FES (Hsa)
- abce-1 (ABC transporter, class E): marker via orthology, IEA based on ABCE1 (Hsa)
- idh-2 (Isocitrate dehydrogenase): marker via orthology, IEA based on IDH2 (Hsa)
- trt-1 (Telomerase reverse transcriptase): implicated via orthology, IEA based on TERT (Hsa)
- idh-1 (Isocitrate dehydrogenase): marker via orthology, IEA based on IDH1 (Hsa)
- cdc-73 (Cell division cycle protein 73): marker via orthology, IEA based on CDC73 (Hsa)
- C53B4.3 (Major facilitator superfamily (MFS) profile domain-containing protein): marker via orthology, IEA based on SLC67A1 (Hsa)
- F55F8.7 (Protein-tyrosine-phosphatase): implicated via orthology, IEA based on PTPN13 (Hsa) | marker via orthology, IEA based on PTPN13 (Hsa)
- kin-5 (Tyrosine-protein kinase): implicated via orthology, IEA based on FES (Hsa)
- jun-1 (BZIP domain-containing protein;Transcription factor jun-1): marker via orthology, IEA based on JUN (Hsa)
- acr-8 (AcetylCholine Receptor): marker via orthology, IEA based on CHRNA5 (Hsa) | implicated via orthology, IEA based on CHRNA5 (Hsa)
- F38H4.4 (Tyrosine-protein phosphatase domain-containing protein): implicated via orthology, IEA based on PTPN13 (Hsa) | marker via orthology, IEA based on PTPN13 (Hsa)
- cyd-1 (G1/S-specific cyclin-D): implicated via orthology, IEA based on CCND2 (Hsa); IEA based on CCND1 (Hsa) | marker via orthology, IEA based on CCND1 (Hsa)
- chd-3 (Chromodomain-helicase-DNA-binding protein 3 homolog): implicated via orthology, IEA based on CHD4 (Hsa)
- Y39G8B.2 (NADP-dependent oxidoreductase domain-containing protein): marker via orthology, IEA based on AKR1A1 (Hsa)
- tcab-1 (WD_REPEATS_REGION domain-containing protein): marker via orthology, IEA based on WRAP53 (Hsa)
- ZC581.7 (Tyrosine-protein kinase): implicated via orthology, IEA based on FES (Hsa)
- lect-2 (Leukocyte cell-derived chemotaxin-2 homolog): implicated via orthology, IEA based on LECT2 (Hsa)
- mek-1 (Dual specificity mitogen-activated protein kinase kinase mek-1): implicated via orthology, IEA based on MAP2K7 (Hsa)
- efk-1 (Eukaryotic elongation factor 2 kinase): marker via orthology, IEA based on EEF2K (Hsa)
- ceh-53 (Homeobox domain-containing protein): implicated via orthology, IEA based on ALX4 (Hsa)
- B0205.4 (L-Fucosyltransferase): implicated via orthology, IEA based on FUT2 (Hsa)
- gpx-3 (Glutathione peroxidase 3): marker via orthology, IEA based on GPX3 (Hsa)
- F59F5.3 (Protein kinase domain-containing protein): marker via orthology, IEA based on CSF1R (Hsa)
- csb-1 (DNA repair and recombination protein RAD54-like): marker via orthology, IEA based on ERCC6 (Hsa)
- pha-4 (Defective pharyngeal development protein 4): marker via orthology, IEA based on FOXA1 (Hsa)
- F53H4.6 (DNA repair and recombination protein RAD54-like): marker via orthology, IEA based on ERCC6 (Hsa)
- sex-1 (Steroid hormone receptor family member cnr14): implicated via orthology, IEA based on RARB (Hsa)
- sdn-1 (Syndecan;putative syndecan): marker via orthology, IEA based on SDC1 (Hsa)
- plc-3 (1-phosphatidylinositol 4,5-bisphosphate phosphodiesterase gamma plc-3): marker via orthology, IEA based on PLCG1 (Hsa)
- ptc-3 (Protein patched homolog 3): implicated via orthology, IEA based on PTCH1 (Hsa)
- rsp-3 (putative splicing factor, arginine/serine-rich 3): marker via orthology, IEA based on SRSF1 (Hsa)
- ergi-3 (Endoplasmic reticulum-Golgi intermediate compartment protein 3): marker via orthology, IEA based on ERGIC3 (Hsa)
- hpl-2 (Chromobox protein homolog hpl-2): marker via orthology, IEA based on CBX5 (Hsa)
- unc-63 (Acetylcholine receptor subunit alpha-type unc-63): marker via orthology, IEA based on CHRNA5 (Hsa) | implicated via orthology, IEA based on CHRNA5 (Hsa)
- C35E7.10 (Tyrosine-protein kinase): implicated via orthology, IEA based on FES (Hsa)
- gpx-4 (Glutathione peroxidase): marker via orthology, IEA based on GPX3 (Hsa)
- fubl-4 (K Homology domain-containing protein): marker via orthology, IEA based on FUBP1 (Hsa)
- C55C3.4 (Tyrosine-protein kinase): implicated via orthology, IEA based on FES (Hsa)
- snr-2 (putative small nuclear ribonucleoprotein-associated protein B): marker via orthology, IEA based on SNRPB (Hsa)
- rme-2 (EGF-like domain-containing protein): implicated via orthology, IEA based on EGF (Hsa)
- T25B9.4 (Tyrosine-protein kinase): implicated via orthology, IEA based on FES (Hsa)
- blmp-1 (B lymphocyte-induced maturation protein 1 homolog): implicated via orthology, IEA based on PRDM1 (Hsa)
- tns-1 (Tensin homolog): marker via orthology, IEA based on TNS1 (Hsa)
- cdk-4 (Cyclin-dependent kinase 4 homolog): marker via orthology, IEA based on CDK4 (Hsa), CDK6 (Hsa)
- unc-38 (Acetylcholine receptor subunit alpha-type unc-38): implicated via orthology, IEA based on CHRNA5 (Hsa); IEA based on CHRNA3 (Hsa), CHRNA5 (Hsa) | marker via orthology, IEA based on CHRNA3 (Hsa), CHRNA5 (Hsa)
- bris-1 (SEC7 domain-containing protein): implicated via orthology, IEA based on IQSEC1 (Hsa)
- xpo-1 (Exportin-1 C-terminal domain-containing protein;Importin N-terminal domain-containing protein): marker via orthology, IEA based on XPO1 (Hsa)
- acr-3 (Acetylcholine receptor subunit beta-type acr-3): marker via orthology, IEA based on CHRNB4 (Hsa)
- aap-1 (SH2 domain-containing protein): marker via orthology, IEA based on PIK3R1 (Hsa)
- mig-15 (Serine/threonine-protein kinase mig-15): implicated via orthology, IEA based on MAP4K4 (Hsa) | marker via orthology, IEA based on MAP4K4 (Hsa)
- snr-6 (putative small nuclear ribonucleoprotein E): marker via orthology, IEA based on SNRPE (Hsa)
- T06C10.3 (Tyrosine-protein kinase): implicated via orthology, IEA based on FES (Hsa)
- kin-14 (Tyrosine-protein kinase): implicated via orthology, IEA based on FES (Hsa)
- met-1 (Histone-lysine N-methyltransferase): implicated via orthology, IEA based on SETD2 (Hsa)
- egl-15 (Myoblast growth factor receptor egl-15;receptor protein-tyrosine kinase): implicated via orthology, IEA based on FGFR4 (Hsa)
- kin-26 (Tyrosine-protein kinase): implicated via orthology, IEA based on FES (Hsa)
- trf-1 (TNF Receptor Associated Factor (TRAF) homolog): marker via orthology, IEA based on TRAF4 (Hsa)
- cyp-44A1 (putative cytochrome P450 CYP44): implicated via orthology, IEA based on CYP24A1 (Hsa) | marker via orthology, IEA based on CYP24A1 (Hsa)
- rbm-5 (RNA-binding protein 5): marker via orthology, IEA based on RBM10 (Hsa)
- top-2 (DNA topoisomerase 2 top-2): marker via orthology, IEA based on TOP2A (Hsa)
- Y46B2A.3 (Fibrinogen C-terminal domain-containing protein): marker via orthology, IEA based on MUC1 (Hsa)
- ubr-5 (E3 ubiquitin-protein ligase UBR5): implicated via orthology, IEA based on UBR5 (Hsa)
- atgp-2 (Glycosyl hydrolase family 13 catalytic domain-containing protein): marker via orthology, IEA based on SLC3A2 (Hsa)
- T13H5.8 (Lipid scramblase CLPTM1L): implicated via orthology, IEA based on CLPTM1L (Hsa) | marker via orthology, IEA based on CLPTM1L (Hsa)
- lrp-2 (EGF-like domain-containing protein): implicated via orthology, IEA based on LRP1B (Hsa)
- atgp-1 (Aamy domain-containing protein;alpha-glucosidase): marker via orthology, IEA based on SLC3A2 (Hsa)
- set-16 (PHD-type domain-containing protein): marker via orthology, IEA based on KMT2C (Hsa) | implicated via orthology, IEA based on KMT2C (Hsa)
- R193.2 (VWFA domain-containing protein): implicated via orthology, IEA based on COL6A5 (Hsa)
- set-11 (SET domain-containing protein): marker via orthology, IEA based on EHMT2 (Hsa)
- aat-2 (Amino Acid Transporter): marker via orthology, IEA based on SLC7A5 (Hsa)
- svh-5 (ETS domain-containing protein;Ets-domain protein): marker via orthology, IEA based on EHF (Hsa)
- fkh-7 (Fork-head domain-containing protein): marker via orthology, IEA based on Foxp1 (Rno)

Further genes annotated to more specific terms (10):
egrh-1 egrh-2 F56A4.3 F56A4.4 gst-1 gst-10 gst-23 gst-25 gst-41 Y45G12C.3

Identifier: DOID:3910
Synonyms: adenocarcinoma of lung; bronchogenic lung adenocarcinoma; LUAD; nonsmall cell adenocarcinoma; non-small cell lung adenocarcinoma; PADC
Parent terms: is a adenocarcinoma; is a lung non-small cell carcinoma
Child terms with annotated genes: bronchiolo-alveolar adenocarcinoma (15)
